# THAP7 (THAP domain containing 7)

Organism: Homo sapiens
Source: ChEA3 tissue library, retina
Content: genes co-expressed with the factor in samples of this tissue

Co-expressed genes (300):
NR1H2, DGCR6L, FKBP8, RHBDD3, UBXN6, CCDC106, PFKL, KEAP1, GET3, SPHK2, COPE, NDUFA13, DDX49, FARSA, XAB2, ALDOA, MED16, SLC25A11, GAMT, HEXIM2, GPAA1, ZNF524, MPV17L2, NDUFB7, GPR108,
ASMTL, SGTA, RANBP3, GTF2F1, WDR24, GPS1, CLPTM1, NDUFA11, MRPL34, FBXW9, YIPF2, CDIPT, JMJD8, TRMT2A, RAD23A, FLYWCH1, MICOS13, BSG, RNH1, TRAPPC6A, TEX264, C19orf53, ZBTB45, ATP6V0D1, ISOC2,
ASPSCR1, ALG12, SCAND1, BBLN, SCAMP3, SCYL1, PEX11G, METRNL, IRF2BP1, TMEM141, LAGE3, COMT, TMEM184B, ELOB, TAB1, KLHL22, MAP2K2, SSNA1, RNF40, B3GAT3, TMEM219, TMED1, DEXI, TBC1D22A, RFXANK,
SLC25A6, CDPF1, MLST8, CUTA, TSEN34, VPS18, TMEM161A, TSC22D4, ACO2, LMF1, TOM1, NPAS1, UQCR10, FGFRL1, TIMM13, CHMP6, PEPD, ECSIT, CD320, ANAPC11, BABAM1, NDUFAF3, LMAN2, SLC35E4, SSR4,
TMEM115, LENG1, PSMC4, PGLS, DGCR2, BLVRB, MAP1S, DEAF1, SHARPIN, TMEM147, COX8A, SNTA1, POLR3H, FIS1, MRPL28, OGDH, AP2A1, HDDC3, AC007325.4, ESS2, SNX17, PDK2, PPP6R2, TTC38, ZNF574,
PHPT1, ZNF784, EIF3G, BTBD2, PIGQ, BCAP31, PCYT2, GPR137, MUL1, ZFPL1, TMEM205, PUF60, MYG1, PEMT, ZBTB47, GCAT, TFEB, LAMTOR4, MRPL38, USF2, STX5, UCK1, AIP, CMC4, RPS28,
ZNF358, CASKIN2, NUCB1, NDUFA7, GALK1, RTN4R, VEGFB, PRDX5, ARAF, FBXW5, SOD1, CIC, MIF, TOLLIP, AKR7A2, NDUFB11, TXNDC11, MCRIP2, CHMP2A, FAM174C, PTPA, ANAPC2, THOP1, NME3, SLC39A3,
NDUFS8, BAD, WFS1, FAM53B, PTDSS2, NEURL2, HACL2, CCDC22, AMPD2, RABAC1, MCRIP1, COX6A1, ABCD1, CHID1, PGAP6, MRPL40, ATP13A1, JOSD2, RPL36, TFPT, MRPL54, CNP, VPS51, SLC61A1, GSTP1,
NDUFA3, SF3B5, SLC27A4, RGS14, SPATA20, PLAAT3, POLRMT, IDH3G, WDR83OS, LYPLA2, GORASP1, RFX1, TMEM109, TREX1, AK1, EEIG1, MVB12A, TMEM129, RHBDD2, SPNS1, FKBP2, VPS25, WDR81, TIMM17B, PIK3R2,
RBM42, SEC14L2, DPP7, SLC33A2, AP2M1, EMC10, TXN2, NLRX1, MIEN1, HDAC11, HIGD2A, LSR, SERF2, MRPS18A, DOLK, EPHX1, RNASEK, TMEM256, LRFN3, MPND, SMPD1, LAMTOR1, PIP5K1C, POLR2E, GARIN5A,
ABCB8, CDK2AP2, ROMO1, SGSM3, SREBF1, MPDU1, ACOT8, HSD17B14, PRKCSH, UBN1, SCAMP4, XYLT2, YIF1A, TECR, DCPS, EHD3, GHDC, CNPY3, FAAP100, ZDHHC1, RPL18, SLC4A2, ZNF205, NDUFS7, PI4K2A,
BAIAP2, TTLL12, GEMIN7, NAXE, ATP6AP1, RILP, SAMM50, TMEM191A, TMUB1, FZD9, NUDT14, TMEM187, YIPF3, ZMYND15, CC2D1A, NDUFA8, SNU13, SAP30BP, HSPBP1, GDF1, RRP7A, ZNF628, AC004754.3, CLDN3, PAK4
